# Human rhinovirus B3 2A (P2-A)

Organism: Homo sapiens
Source: Enrichr library Virus-Host PPI P-HIPSTer 2020
Set type: human proteins that interact, or are predicted to interact, with a virus or viral protein
Resource: http://phipster.org/

Genes (15):
- ARHGEF4 (Rho guanine nucleotide exchange factor 4)
- FN1 (fibronectin 1)
- GRB2 (growth factor receptor bound protein 2)
- NPM1 (nucleophosmin 1)
- SFN (stratifin)
- SRC (SRC proto-oncogene, non-receptor tyrosine kinase)
- STAT1 (signal transducer and activator of transcription 1)
- STAT3 (signal transducer and activator of transcription 3)
- SUMO2 (small ubiquitin like modifier 2)
- YWHAB (tyrosine 3-monooxygenase/tryptophan 5-monooxygenase activation protein beta)
- YWHAE (tyrosine 3-monooxygenase/tryptophan 5-monooxygenase activation protein epsilon)
- YWHAG (tyrosine 3-monooxygenase/tryptophan 5-monooxygenase activation protein gamma)
- YWHAH (tyrosine 3-monooxygenase/tryptophan 5-monooxygenase activation protein eta)
- YWHAQ (tyrosine 3-monooxygenase/tryptophan 5-monooxygenase activation protein theta)
- YWHAZ (tyrosine 3-monooxygenase/tryptophan 5-monooxygenase activation protein zeta)
